Kinase: TXK (TXK tyrosine kinase)
Species: Homo sapiens
Database: KEA3, STRING.bind library
Content: physical partners from STRING

Interacting proteins (52):
- HSP90AB1 (heat shock protein 90 alpha family class B member 1)
- LNX1 (ligand of numb-protein X 1)
- GRAP2 (GRB2 related adaptor protein 2)
- FYN (FYN proto-oncogene, Src family tyrosine kinase)
- CBLC (Cbl proto-oncogene C)
- GRAPL (GRB2 related adaptor protein like)
- SHC2 (SHC adaptor protein 2)
- SGK3 (serum/glucocorticoid regulated kinase family member 3)
- BLNK (B cell linker)
- HSP90AA1 (heat shock protein 90 alpha family class A member 1)
- LCP2 (lymphocyte cytosolic protein 2)
- PTPRQ (protein tyrosine phosphatase receptor type Q)
- IGDCC3 (immunoglobulin superfamily DCC subclass member 3)
- GRB2 (growth factor receptor bound protein 2)
- SHC3 (SHC adaptor protein 3)
- CBL (Cbl proto-oncogene)
- DLG5 (discs large MAGUK scaffold protein 5)
- EGFR (epidermal growth factor receptor)
- SOS1 (SOS Ras/Rac guanine nucleotide exchange factor 1)
- PDZD2 (PDZ domain containing 2)
- A1BG-AS1 (A1BG antisense RNA 1)
- CD4 (CD4 molecule)
- BIRC6 (baculoviral IAP repeat containing 6)
- SHC4 (SHC adaptor protein 4)
- MAP2K1 (mitogen-activated protein kinase kinase 1)
- GRID2IP (Grid2 interacting protein)
- MAP2K2 (mitogen-activated protein kinase kinase 2)
- LRIT1 (leucine rich repeat, Ig-like and transmembrane domains 1)
- CRK (CRK proto-oncogene, adaptor protein)
- PATJ (PATJ crumbs cell polarity complex component)
- SH2D2A (SH2 domain containing 2A)
- IL2RB (interleukin 2 receptor subunit beta)
- PLCG1 (phospholipase C gamma 1)
- WAS (WASP actin nucleation promoting factor)
- CASK (calcium/calmodulin dependent serine protein kinase)
- VAV3 (vav guanine nucleotide exchange factor 3)
- VAV2 (vav guanine nucleotide exchange factor 2)
- IL7R (interleukin 7 receptor)
- LRIT3 (leucine rich repeat, Ig-like and transmembrane domains 3)
- ITK (IL2 inducible T cell kinase)
- PLCG2 (phospholipase C gamma 2)
- TRAP1 (TNF receptor associated protein 1)
- WASL (WASP like actin nucleation promoting factor)
- INPPL1 (inositol polyphosphate phosphatase like 1)
- MAP2K5 (mitogen-activated protein kinase kinase 5)
- MAGI3 (membrane associated guanylate kinase, WW and PDZ domain containing 3)
- CRKL (CRK like proto-oncogene, adaptor protein)
- FN1 (fibronectin 1)
- CBLB (Cbl proto-oncogene B)
- VAV1 (vav guanine nucleotide exchange factor 1)
- SHC1 (SHC adaptor protein 1)
- GRAP (GRB2 related adaptor protein)
